CORUM
Organism: Homo sapiens
Source: Enrichr
Each entry lists subunits of a protein complex or assembly.

## RAF1-MAP2K1-YWHAE complex (human)
Genes: YWHAE, MAP2K1, RAF1

## RAF1-PPP2-PIN1 complex (human)
Genes: PPP2CB, PPP2R1A, PPP2R2A, PIN1, RAF1

## RAF1-RAS complex, EGF induced (human)
Genes: NRAS, HRAS, KRAS, RAF1

## RAG1-RAG2 tetramer complex (human)
Genes: RAG1, RAG2

## RANBMP-CD39 complex (human)
Genes: ENTPD1, LOC727803

## RANBPM-Muskelin-TWA1-HSMpp8 complex (human)
Genes: MKLN1, MPHOSPH8, RANBP9, GID8

## RANBPM-SMP1 complex (human)
Genes: TMEM50A, RANBP9

## RB1(hypophosphorylated)-E2F4 complex (human)
Genes: RB1, E2F4

## RB1-HDAC1-BRG1 complex (human)
Genes: RB1, HDAC1, SMARCA4

## RB1-TFAP2A complex (human)
Genes: RB1, TFAP2A

## RBP-Jkappa-Notch1 complex (human)
Genes: NOTCH1, RBPJ

## RBP-Jkappa-RING1-KyoT2 complex (human)
Genes: RING1, FHL1, RBPJ

## RBP-Jkappa-SHARP complex (human)
Genes: SPEN, RBPJ

## RBPJ-NotchIC-Mastermind complex (human)
Genes: NOTCH1, MAML1, RBPJ

## RCP-Rab11 complex (human)
Genes: RAB11FIP1, RAB11A

## REL-MAP3K8-RELA-TNIP2-PAPOLA complex (human)
Genes: RELA, TNIP2, PAPOLA, REL, MAP3K8

## REST-CoREST-mSIN3A complex (human)
Genes: REST, SIN3A, RCOR1

## RET-Rai complex (human)
Genes: RET, SHC3

## RFC complex (human)
Genes: RFC4, RFC5, RFC2, RFC3, RFC1

## RFC2-RIalpha complex (human)
Genes: RFC4, RFC2, PPP2R1A

## RHOA-IP3R-TRPC1 complex (human)
Genes: RHOA, TRPC1, ITPR1

## RIAM-Rap1-GTP complex (human)
Genes: APBB1IP, RAP1A

## RIAM-VASP complex (human)
Genes: APBB1IP, VASP

## RIAM-profilin complex (human)
Genes: APBB1IP, PFN1

## RICH1-PAR3-aPKC polarity complex (human)
Genes: PRKCI, PKHD1, ARHGAP17

## RICH1/AMOT polarity complex, Flag-Amot precipitated (human)
Genes: PALS1, AMOTL1, PATJ, AMOTL2, ARHGAP17, MPDZ, MPP7, AMOT

## RICTOR-mTOR complex (human)
Genes: MLST8, RICTOR, MTOR

## RIN1-STAM2-EGFR complex, EGF stimulated (human)
Genes: STAM2, EGFR, RIN1

## RIN1-STAM2-HRS complex (human)
Genes: HGS, STAM2, RIN1

## RNA endonuclease (SEN2deltaEx8, SEN54, CLP1) (human)
Genes: CLP1, TSEN2, TSEN54

## RNA pol II containing coactivator complex Tat-SF (human)
Genes: CDK9, POLR2A, NUCLEOLIN, HTATSF1, SUPT5H

## RNA polymerase II complex, incomplete (CDK8 complex), chromatin structure modifying (human)
Genes: SMARCC1, SMARCC2, CDK8, SMARCB1, CCNH, MED21, GTF2F1, CCNC

## RNA-induced silencing complex, RISC (human)
Genes: HSP90AB1, DICER1, AGO2, TARBP2

## RNF20-RNF40-UbE2E1 complex (human)
Genes: UBE2E1, RNF40, RNF20

## RPA complex (human)
Genes: RPA2, RPA3, RPA1

## RPAP1-RPB2-RPB3 complex (human)
Genes: POLR2B, POLR2C, RPAP1

## RUNX1-CBF-beta-DNA complex (human)
Genes: CBFB, RUNX1

## RalBP1-CCNB1-AP2A-NUMB-EPN1 complex (human)
Genes: CCNB1, LOC100129773, AP2A2, AP2A1, EPN1, NUMB

## RalBP1-CDC2-CCNB1 complex (human)
Genes: CCNB1, LOC100129773, CDK1

## RasGAP-AURKA/AURKB-survivin complex (human)
Genes: RASA1, AURKAP1, BIRC5, AURKB

